Organism: Dictyostelium discoideum
Source: Gene Ontology annotations
Aspect: biological process
Evidence codes: IBA biological aspect of ancestor

Genes annotated directly (2):
- DDB_G0286539 (hypothetical protein): involved in, IBA
- DDB_G0283749 (hypothetical protein): involved in, IBA

GO term: double-strand break repair via classical nonhomologous end joining
An instance of double-strand break repair via nonhomologous end joining that requires a number of factors important for V(D)J recombination, including the KU70/80 heterodimer (KU), XRCC4, ligase IV, and DNA-PKcs in mammals. It does not produce translocations (as opposed to the alternative nonhomologous end joining).
Identifier: GO:0097680
Synonyms: canonical nonhomologous end joining
Parent terms: is a double-strand break repair via nonhomologous end joining
